abnormal depression-related behavior
Mus musculus (genes given as human orthologs), Harmonizome dataset MPO Gene-Phenotype Associations

responses to a stressful situation or stimulus, or failure to seek pleasurable stimuli (Mammalian Phenotype Ontology, MP_0003360)

Link: http://www.informatics.jax.org/searches/Phat.cgi?id=MP:0003360
Set type: phenotype
Association: gene-phenotype associations from phenotyping studies of knockout mice
Measurement: association by various assays depending on phenotype

Genes (82):
ADCY7, ADGRB2, ADRA2C, AFM, ASAH1, B3GALT2, B3GNT2, CACNA1C, CD47, CER1, CHST3, CNR1, CRHR2, CSMD1, DGCR8, DHRS4, DISC1, DRD1, DUSP1, ELMOD1, FAM3D, FKBP5, FRZB, FZD3, GABBR1,
GABBR2, GABRD, GAD2, GPR26, GRIN2A, GSK3B, HCN1, HCN2, HCRTR1, HCRTR2, HMX3, HNF4G, HPRT1, HTR1A, IFNGR1, IL6, KCNH1, MAGED1, MAOA, MED18, MYSM1, NOS1, NR4A2, OPRD1, OPRM1,
P2RX7, PAWR, PCDH17, PDE1B, PDLIM5, PEX5L, PPARGC1A, PTGFRN, PTPRG, RLN3, S100A10, SERPINA6, SFRP2, SIGMAR1, SIRPA, SLC12A6, SLC17A5, SLC17A7, SLC18A2, SLC6A2, SLC6A4, SLITRK1, SMPD1, SPPL3, STX1A,
TAC1, TNF, TPH2, TRHR, UCHL1, USP46, ZNF175
